Organism: Canis lupus familiaris
Source: Gene Ontology annotations
Aspect: biological process
Evidence codes: IEA electronic annotation

Genes annotated directly (1):
- SLC46A2 (solute carrier family 46 member 2): involved in, IEA

GO term: positive regulation of nucleotide-binding oligomerization domain containing 1 signaling pathway
Any process that activates or increases the frequency, rate, or extent of the nucleotide-binding oligomerization domain containing 1 (NOD1) pathway.
Identifier: GO:0070430
Synonyms: positive regulation of NOD1 signaling pathway; positive regulation of nucleotide-binding oligomerization domain containing 1 signalling pathway
Parent terms: is a positive regulation of nucleotide-binding domain, leucine rich repeat containing receptor signaling pathway; is a regulation of nucleotide-binding oligomerization domain containing 1 signaling pathway
Regulates: positively regulates nucleotide-binding oligomerization domain containing 1 signaling pathway
